Organism: Homo sapiens
Source: miEAA, NPInter mature

microRNAs (8):
hsa-miR-371a-3p, hsa-miR-1268a, hsa-miR-591, hsa-miR-616-3p, hsa-miR-3116, hsa-miR-216a-3p, hsa-miR-373-3p, hsa-miR-1290

microRNA set: PNCK
